positive regulation of mitophagy
Sus scrofa, Gene Ontology annotations

Any process that activates or increases the frequency, rate or extent of mitophagy.

Identifier: GO:1901526
Synonyms: positive regulation of macromitophagy; up regulation of macromitophagy; up-regulation of macromitophagy; upregulation of macromitophagy
Parent terms: is a positive regulation of macroautophagy; is a regulation of mitophagy; is a positive regulation of autophagy of mitochondrion
Regulates: positively regulates mitophagy
Child terms with annotated genes: positive regulation of type 2 mitophagy (7)
Aspect: biological process
Evidence codes: IEA electronic annotation

Genes annotated directly: involved in, IEA (8):
AMBRA1, DELE1, EIF2AK1, GDF1, HTT, SLC25A4, SLC25A5, UBE2A

Further genes annotated to more specific terms (7):
HDAC6, MUL1, TOMM7, CDC37, PINK1, ATP5IF1, HK2
